Organism: Drosophila melanogaster
Source: FlyBase phenotype annotations (phenotypic class, or the anatomical structure affected)

Genes whose perturbation gives this phenotype (10):
- cub (currant bun): cub<1> PMID:8683095
- Hr38 (Hormone receptor-like in 38): Hr38<56> PMID:9649534
- up (upheld): up<101> PMID:121656
- Ddc (Dopa decarboxylase): Ddc<ts2> PMID:8336700
- ftz-f1 (ftz transcription factor 1): ftz-f1<ex17>
- Cam (Calmodulin): Cam<7>
- Catsup (Catecholamines up): Catsup<11> PMID:8683095
- trx (trithorax): trx<E3> PMID:10224264
- Rpn10 (Regulatory particle non-ATPase 10): Rpn10<Pw+> PMID:12584246
- Pburs (Partner of Bursicon): Pburs<exc> PMID:22593051

Further genes annotated to more specific terms (5):
dpy, mmy, pio, pot, Sec61beta

Phenotype: pupal cuticle
Cuticle of the pupal stage.
Identifier: FBbt:00004991
Parent terms: is a cuticle; part of prepupal integumentary system
Child terms with annotated genes: pupal exocuticle (1); pupal endocuticle (5)
